glycine metabolic process (GO:0006544)
Mus musculus, miEAA, GO Annotations indirect mature

microRNAs (2):
- mmu-miR-30e-5p
- mmu-miR-362-5p
